Organism: Macaca mulatta
Source: Gene Ontology annotations
Aspect: biological process
Evidence codes: IEA electronic annotation; ISS sequence or structural similarity

Genes annotated directly (1):
- PDE2A3: involved in, ISS

Genes annotated directly: involved in, IEA (7):
- CD4 (CD4 molecule)
- CSF2 (colony stimulating factor 2)
- ETV3 (ETS variant transcription factor 3)
- NPR2 (natriuretic peptide receptor 2)
- PDE1B (phosphodiesterase 1B)
- ZFP36 (ZFP36 ring finger protein)
- ZFP36L2 (ZFP36 ring finger protein like 2)

GO term: cellular response to granulocyte macrophage colony-stimulating factor stimulus
Any process that results in a change in state or activity of a cell (in terms of movement, secretion, enzyme production, gene expression, etc.) as a result of a granulocyte macrophage colony-stimulating factor stimulus.
Identifier: GO:0097011
Synonyms: cellular response to GM-CSF stimulus
Parent terms: is a cellular response to cytokine stimulus; is a response to granulocyte macrophage colony-stimulating factor
